Organism: Homo sapiens
Source: Human Phenotype Ontology gene annotations

Genes with this phenotype in their diseases (151):
- ABCA7: Alzheimer disease 9 (OMIM:608907)
- ABCC8: type 2 diabetes mellitus (OMIM:125853)
- ACTC1: hypertrophic cardiomyopathy 11 (OMIM:612098, 1/9)
- ADH1C: late-onset Parkinson disease (OMIM:168600)
- AKT2: type 2 diabetes mellitus (OMIM:125853)
- ANLN: focal segmental glomerulosclerosis 8 (OMIM:616032, 1/5)
- ANXA11: amyotrophic lateral sclerosis type 23 (OMIM:617839, 9/12)
- APOE: age related macular degeneration 1 (OMIM:603075, 7/7); Alzheimer disease 2 (OMIM:104310)
- APP (amyloid beta precursor protein): cerebral amyloid angiopathy, APP-related (OMIM:605714, 3/4)
- ATN1 (atrophin 1): dentatorubral-pallidoluysian atrophy (OMIM:125370, 1/18)
- ATP2A2: Rhabdomyolysis 2 (OMIM:621236, 1/14)
- ATXN2: spinocerebellar ataxia type 2 (OMIM:183090, 1/3); late-onset Parkinson disease (OMIM:168600)
- ATXN3: late-onset Parkinson disease (OMIM:168600)
- ATXN8OS: late-onset Parkinson disease (OMIM:168600)
- BAG3: dilated cardiomyopathy 1HH (OMIM:613881, 1/23)
- BAP1: BAP1-related tumor predisposition syndrome (OMIM:614327, 1/8)
- BBS2: retinitis pigmentosa 74 (OMIM:616562, 1/9)
- BEAN1: spinocerebellar ataxia type 31 (OMIM:117210, frequent)
- BLVRA: hyperbiliverdinemia (OMIM:614156, 1/1)
- BMP6: iron overload, susceptibility to (OMIM:620121, 2/8)
- C1QBP: combined oxidative phosphorylation deficiency 33 (OMIM:617713, 1/4)
- CAPN3: muscular dystrophy, limb-girdle, autosomal dominant 4 (OMIM:618129, 1/29)
- CAV1: pulmonary hypertension, primary, 3 (OMIM:615343, 1/7)
- CCNF (cyclin F): frontotemporal dementia and/or amyotrophic lateral sclerosis 5 (OMIM:619141, 3/9)
- CFH: basal laminar drusen (OMIM:126700, 5/24)
- CFHR1: age related macular degeneration 1 (OMIM:603075, 7/7)
- CFHR3: age related macular degeneration 1 (OMIM:603075, 7/7)
- CHCHD10 (coiled-coil-helix-coiled-coil-helix domain containing 10): frontotemporal dementia and/or amyotrophic lateral sclerosis 2 (OMIM:615911, 2/7)
- CHCHD2: Parkinson disease 22, autosomal dominant (OMIM:616710, 7/12)
- CLEC3B: macular dystrophy, retinal, 4 (OMIM:619977, 5/6)
- CLN6: ceroid lipofuscinosis, neuronal, 6B (Kufs type) (OMIM:204300, 1/14)
- CST3: autosomal dominant adult-onset leukodystrophy without amyloid angiopathy (OMIM:621214, 1/14)
- CYLD (CYLD lysine 63 deubiquitinase): frontotemporal dementia and/or amyotrophic lateral sclerosis 8 (OMIM:619132, 2/12)
- DGUOK: autosomal recessive progressive external ophthalmoplegia with mitochondrial DNA deletions 4 (OMIM:617070, 1/6)
- DSC2: arrhythmogenic right ventricular dysplasia 11 (OMIM:610476, 1/7)
- DSG2 (desmoglein 2): arrhythmogenic right ventricular dysplasia 10 (OMIM:610193, 1/8)
- EIF4G1: Parkinson disease 18, autosomal dominant, susceptibility to (OMIM:614251)
- ELOVL4: spinocerebellar ataxia type 34 (OMIM:133190, 5/13)
- ENPP1: type 2 diabetes mellitus (OMIM:125853)
- EPCAM: Lynch syndrome 8 (OMIM:613244, 1/4)
- ERBB4: amyotrophic lateral sclerosis type 19 (OMIM:615515, 4/6)
- FBLN5: macular degeneration, age-related, 3 (OMIM:608895, 7/18)
- FLNC: hypertrophic cardiomyopathy 26 (OMIM:617047, 2/21)
- FMR1: fragile X-associated tremor/ataxia syndrome (OMIM:300623, 5/5)
- GANAB: polycystic kidney disease 3 with or without polycystic liver disease (OMIM:600666, 2/20)
- GBA1: late-onset Parkinson disease (OMIM:168600)
- GCK: type 2 diabetes mellitus (OMIM:125853)
- GPD2: type 2 diabetes mellitus (OMIM:125853)
- GYG1: polyglucosan body myopathy type 2 (OMIM:616199, 3/7)
- HAVCR2: subcutaneous panniculitis-like T-cell lymphoma (OMIM:618398, 2/16)
- HCN4: sick sinus syndrome 2, autosomal dominant (OMIM:163800, 1/1)
- HMCN1: age related macular degeneration 1 (OMIM:603075, 7/7)
- HMGA1: type 2 diabetes mellitus (OMIM:125853)
- HNF1A: type 2 diabetes mellitus (OMIM:125853)
- HNF1B: type 2 diabetes mellitus (OMIM:125853)
- HNF4A (hepatocyte nuclear factor 4 alpha): type 2 diabetes mellitus (OMIM:125853)
- HSPB1: Charcot-Marie-Tooth disease axonal type 2F (OMIM:606595, 1/7)
- HTRA1: cerebral arteriopathy, autosomal dominant, with subcortical infarcts and leukoencephalopathy, type 2 (OMIM:616779, 5/8)
- IFT140: polycystic kidney disease 9 (OMIM:621164, 15/56)
- IGF2BP2: type 2 diabetes mellitus (OMIM:125853)
- IL6 (interleukin 6): type 2 diabetes mellitus (OMIM:125853)
- IMPG2: vitelliform macular dystrophy 5 (OMIM:616152, 2/8)
- IRS1: type 2 diabetes mellitus (OMIM:125853)
- IRS2: type 2 diabetes mellitus (OMIM:125853)
- ITPR1: spinocerebellar ataxia type 15/16 (OMIM:606658, 3/14)
- JAK2: polycythemia vera (OMIM:263300, 13/31)
- KCND3: spinocerebellar ataxia type 19/22 (OMIM:607346, 4/21)
- KCNE2: familial atrial fibrillation 4 (OMIM:611493, 1/4)
- KCNH5: developmental and epileptic encephalopathy 112 (OMIM:620537, 1/17)
- KCNJ11: type 2 diabetes mellitus (OMIM:125853)
- KLKB1: inherited prekallikrein deficiency (OMIM:612423, 1/1)
- KRT18: cirrhosis, familial (OMIM:215600, 1/1)
- LAMA4: dilated cardiomyopathy 1JJ (OMIM:615235, 1/3)
- LAMB1: adult-onset leukoencephalopathy without lacunae (OMIM:621424, 4/11)
- LDB3: myofibrillar myopathy 4 (OMIM:609452)
- LIM2: cataract 19 multiple types (OMIM:615277, 1/3)
- LIPC: type 2 diabetes mellitus (OMIM:125853)
- LMNA: familial partial lipodystrophy, Dunnigan type (OMIM:151660, 1/6)
- LMX1B: Salcedo Syndrome (OMIM:256020, 1/11)
- LOX: aortic aneurysm, familial thoracic 10 (OMIM:617168, 2/10)
- LRRK2: autosomal dominant Parkinson disease 8 (OMIM:607060)
- MAFA: Islet Cell Adenomatosis (OMIM:147630, 2/24)
- MAPK8IP1: type 2 diabetes mellitus (OMIM:125853)
- MAPT: supranuclear palsy, progressive, 1 (OMIM:601104, 1/1); late-onset Parkinson disease (OMIM:168600)
- MARS1: Charcot-Marie-Tooth disease axonal type 2U (OMIM:616280, 1/2)
- MME: spinocerebellar ataxia 43 (OMIM:617018, 3/7)
- MT-TT (mitochondrially encoded tRNA threonine): late-onset Parkinson disease (OMIM:168600)
- MTNR1B: type 2 diabetes mellitus (OMIM:125853)
- MYBPC3: left ventricular noncompaction 10 (OMIM:615396, 1/6)
- MYH6: hypertrophic cardiomyopathy 14 (OMIM:613251, 1/1)
- MYPN (myopalladin): dilated cardiomyopathy 1KK (OMIM:615248, 1/8)
- NAGLU: Charcot-Marie-Tooth disease axonal type 2V (OMIM:616491, 8/18)
- NEK1 (NIMA related kinase 1): amyotrophic lateral sclerosis, susceptibility to, 24 (OMIM:617892, 1/3)
- NEK8: polycystic kidney disease 8 (OMIM:620903, 1/19)
- NEUROD1: type 2 diabetes mellitus (OMIM:125853)
- NEXN: dilated cardiomyopathy 1CC (OMIM:613122, 1/9)
- NOL3: myoclonus, familial, 1 (OMIM:614937, 1/11)
- NPTX1: spinocerebellar ataxia 50 (OMIM:620158, 1/17)
- NR4A2: late-onset Parkinson disease (OMIM:168600)
- NRIP1: congenital anomalies of kidney and urinary tract 3 (OMIM:618270, 1/7)
- OPTN: amyotrophic lateral sclerosis type 12 (OMIM:613435, 1/8)
- OXGR1 (oxoglutarate receptor 1): nephrolithiasis, calcium oxalate, 2, with or without nephrocalcinosis (OMIM:620374, 1/6)
- PABPN1 (poly(A) binding protein nuclear 1): oculopharyngeal muscular dystrophy 1 (OMIM:164300, 6/6)
- PAX4: type 2 diabetes mellitus (OMIM:125853)
- PDGFRB: basal ganglia calcification, idiopathic, 4 (OMIM:615007, 1/6)
- PDX1: type 2 diabetes mellitus (OMIM:125853)
- PDYN: spinocerebellar ataxia type 23 (OMIM:610245, 5/9)
- PPARG: type 2 diabetes mellitus (OMIM:125853)
- PPP1R3A: type 2 diabetes mellitus (OMIM:125853)
- PSEN2: dilated cardiomyopathy 1V (OMIM:613697, 3/13)
- PTCRA: immunodeficiency 126, susceptibility to (OMIM:620931, 1/9)
- PTPN1: type 2 diabetes mellitus (OMIM:125853)
- RAB32: Parkinson disease 26, autosomal dominant, susceptibility to (OMIM:620923, 15/37)
- RAB3A: Spinocerebellar ataxia 52 (OMIM:621535, 3/6)
- RCC1 (regulator of chromosome condensation 1): infection-induced acute-onset axonal neuropathy (OMIM:621333, 1/23)
- RETN: type 2 diabetes mellitus (OMIM:125853)
- RPS14: chromosome 5q deletion syndrome (OMIM:153550)
- RRP12: Idiopathic Basal Ganglia Calcification 11 (OMIM:621452, 1/5)
- SDHD: pheochromocytoma/paraganglioma syndrome 1 (OMIM:168000, 4/49)
- SEC23B (SEC23 homolog B, COPII component): congenital dyserythropoietic anemia type 2 (OMIM:224100, 1/33)
- SEC61A1: hyperuricemic nephropathy, familial juvenile type 4 (OMIM:617056, 1/3)
- SFTPA1: interstitial lung disease 1 (OMIM:619611, 1/4)
- SLC2A2: type 2 diabetes mellitus (OMIM:125853)
- SLC30A8: type 2 diabetes mellitus (OMIM:125853)
- SLC9A6: X-linked female-restricted neurodegenerative disorder with Parkinsonism and cognitive impairment (OMIM:301142, 1/3)
- SMAD2: Loeys-Dietz syndrome 6 (OMIM:619656, 1/6)
- SMARCA4: (OMIM:620792, 2/7)
- SNCA: autosomal dominant Parkinson disease 1 (OMIM:168601, 1/4)
- SNCAIP (synuclein alpha interacting protein): late-onset Parkinson disease (OMIM:168600)
- TARDBP: amyotrophic lateral sclerosis type 10 (OMIM:612069, 3/3)
- TBP: spinocerebellar ataxia type 17 (OMIM:607136, 1/9); late-onset Parkinson disease (OMIM:168600)
- TCF7L2: type 2 diabetes mellitus (OMIM:125853)
- TENM4 (teneurin transmembrane protein 4): tremor, hereditary essential, 5 (OMIM:616736, 1/21)
- TGFBI: Lattice Corneal Dystrophy, Type IIIA (OMIM:608471, 9/9)
- THSD1: aneurysm, intracranial berry, 12 (OMIM:618734, 3/17)
- THSD4: aortic aneurysm, familial thoracic 12 (OMIM:619825, 4/12)
- TIA1: amyotrophic lateral sclerosis 26 with or without frontotemporal dementia (OMIM:619133, 5/9)
- TMEM43: auditory neuropathy, autosomal dominant 3 (OMIM:619832)
- TNNC1: dilated cardiomyopathy 1Z (OMIM:611879, 1/8)
- TOP3A: progressive external ophthalmoplegia with mitochondrial DNA deletions, autosomal recessive 5 (OMIM:618098, 1/1)
- TPM1: dilated cardiomyopathy 1Y (OMIM:611878, 1/5)
- TREM2 (triggering receptor expressed on myeloid cells 2): Alzheimer disease 17 (OMIM:615080)
- TRPM7: amyotrophic lateral sclerosis-parkinsonism-dementia complex (OMIM:105500, 2/3)
- TSPOAP1: dystonia 22, adult-onset (OMIM:620456, 2/3)
- TTBK2: spinocerebellar ataxia type 11 (OMIM:604432, 1/20)
- TUBA4A: amyotrophic lateral sclerosis type 22 (OMIM:616208, 5/8); spastic ataxia 11, autosomal dominant (OMIM:621226, 1/12)
- UBAP1L: Zeitz-Han retinal dystrophy (OMIM:621558, 1/8)
- UBQLN2: amyotrophic lateral sclerosis type 15 (OMIM:300857, 3/35)
- UMOD: familial juvenile hyperuricemic nephropathy type 1 (OMIM:162000, 2/19)
- UQCRC1: parkinsonism with polyneuropathy (OMIM:619279, 4/8)
- VCL: hypertrophic cardiomyopathy 15 (OMIM:613255, 1/1)

Phenotype: Late onset
A type of adult onset with onset of symptoms after the age of 60 years.
Identifier: HP:0003584
Parent terms: is a Adult onset
